Organism: Homo sapiens
Source: miEAA, GO Annotations indirect mature

microRNAs (30):
hsa-miR-143-5p, hsa-miR-192-5p, hsa-miR-215-5p, hsa-miR-25-3p, hsa-miR-302a-3p, hsa-miR-302b-3p, hsa-miR-302c-3p, hsa-miR-302d-3p, hsa-miR-302e, hsa-miR-3163, hsa-miR-372-3p, hsa-miR-373-3p, hsa-miR-514a-3p, hsa-miR-514b-3p, hsa-miR-519a-3p, hsa-miR-519b-3p, hsa-miR-519c-3p, hsa-miR-520a-3p, hsa-miR-520b-3p, hsa-miR-520c-3p, hsa-miR-520d-3p, hsa-miR-520e-3p, hsa-miR-548ae-3p, hsa-miR-548ah-3p, hsa-miR-548aj-3p,
hsa-miR-548am-3p, hsa-miR-548aq-3p, hsa-miR-548j-3p, hsa-miR-548x-3p, hsa-miR-5582-3p

microRNA set: hyaluranon cable (GO:0036117)
